Disease: cataract 1 multiple types
Species: Rattus norvegicus
Database: Rat Genome Database disease ontology annotations
Description: A cataract that has material basis in heterozygous mutation in the gene encoding the alpha-8 subunit of the gap junction protein (GJA8) on chromosome 1q21.
Identifier: DOID:0110231
Synonyms: CAE1; CATARACT 1, MULTIPLE TYPES, WITH OR WITHOUT MICROCORNEA; Cataract, Duffy-Linked; Cataract, Zonular Pulverulent 1; CTRCT1; CZP
Parent terms: is a autosomal dominant disease; is a cataract
Evidence codes: IAGP association of genotype and phenotype; ISO sequence orthology; ISS sequence or structural similarity

Genes annotated directly (2):
- Gja8 (gap junction protein, alpha 8): IAGP PMID:18470322; ISO from CTD; ISO from OMIM; 2 more
- Gja8<m1Cub>: IAGP PMID:18470322
